# Nephrogenic Systemic Fibrosis

Organism: Homo sapiens
Source: Enrichr library Rare Diseases AutoRIF ARCHS4 Predictions
Set type: genes associated with a disease
Resource: https://amp.pharm.mssm.edu/geneshot/

Genes (200):
STX11, SLC15A3, HELZ2, TYMP, MAN2B1, PXDC1, GNAI2, RAB20, PIK3R5, TLR2, ANXA11, MOB3C, IER3, SBNO2, C1QA, FCGRT, SNX9, PIK3AP1, CTSA, DHX58, USP12, IL13RA1, ELF4, DSE, NFKB1,
RNF19B, ACP5, SOD2, TBC1D2, NINJ1, TFE3, RELB, OGFR, DENND5A, CD81, B4GALT5, NOTCH2, SLC36A1, TPCN1, CXCL3, ABCD1, GPR84, PSAP, MMP19, LHFPL2, LACTB, ABCC1, ARHGEF11, TGOLN2, ARHGAP31,
MSC, CTSD, FURIN, TRAF1, SLC2A6, ENG, ARAP1, CD163, PI4K2A, NDST1, LRP1, SIGLEC1, DRAM1, GAA, TBC1D2B, RAB5C, OSCAR, CTSS, PPP1R18, SLC43A2, LILRB4, NUCB1, VSIG4, BCL3, METRNL,
TSPAN4, CMKLR1, NR1H3, CHMP4B, LAMP1, KCTD12, PICALM, ISY1-RAB43, CD274, IL1RN, NIBAN2, MYH9, TOM1, SPSB1, PLEKHO2, SPHK1, STAB1, TIMP2, PNPLA6, LILRB2, FTL, ACSL1, GRINA, CCR5, GNS,
MMP14, CLCN7, ZDHHC5, ACTN1, GM2A, CHPF2, SIGLEC9, MGAT1, CCRL2, NFKB2, PLEKHO1, TLN1, EHBP1L1, ANO6, WDR81, FPR3, CREG1, MAPKAPK2, CAPG, MYO9B, TCIRG1, CSF1R, LASP1, SOCS3, CTSB,
TICAM1, TRIM25, CYBB, MAP2K3, CEBPB, MMP9, PTGS2, TNFRSF1A, RAB35, CD14, CCR1, PLAUR, CD4, RAPGEF1, PFKFB3, SIRPA, ARHGEF2, FLII, PLEKHM2, VASP, UNC93B1, ACP2, ELL, TNFRSF1B, RHOQ,
PLXND1, SQOR, CXCL16, HEXB, TMEM127, TNS3, TNIP1, TRIP10, IRAK2, GRAMD1A, PPP1R12C, TMBIM1, LRP10, LGMN, SDF4, FLVCR2, GRN, AMPD3, EMILIN2, NPL, CD68, CYFIP1, INF2, FOSL2, CTSL,
SRC, PILRA, MVP, RIPK1, ZC3H12A, ICAM1, IFI30, PDCD1LG2, WDR1, C3AR1, EHD1, CTSZ, CHST11, RAB7B, PPARD, HCK, TNFAIP2, ZYX, FAM20C, NCF2, ATP13A3, CYP1B1, IGF2R, IFNGR2, C1QC
